# inhibition of oocyte maturation variant WBPhenotype:0000106

Organism: Caenorhabditis elegans
Source: WormEnrichr library Phenotypes WormBase 2018
Set type: genes associated with a phenotype

Genes (28):
- arl-7 (pseudo)
- ceh-18 (Homeobox protein ceh-18;POU domain protein)
- dab-1 (PID domain-containing protein)
- efn-2 (Ephrin RBD domain-containing protein)
- F10C2.10 (ncRNA)
- F21H12.3 (uncharacterized protein)
- goa-1 (Guanine nucleotide-binding protein G(o) subunit alpha)
- gpb-1 (Guanine nucleotide-binding protein subunit beta-1;WD_REPEATS_REGION domain-containing protein)
- gsa-1 (Guanine nucleotide-binding protein G(s) subunit alpha)
- inx-14 (Innexin-14)
- inx-22 (Innexin)
- kin-2 (cAMP-dependent protein kinase regulatory subunit)
- M117.3 (14-3-3 domain-containing protein)
- nep-16 (Peptidase M13 N-terminal domain-containing protein)
- oma-1 (CCCH-type zinc finger protein oma-1)
- oma-2 (CCCH-type zinc finger protein oma-2)
- par-5 (14-3-3 domain-containing protein;14-3-3-like protein 1)
- pkc-1 (Protein kinase C;Protein kinase C-like 1B)
- ptc-1 (Protein patched homolog 1;SSD domain-containing protein)
- ptc-2 (pseudo)
- ran-1 (GTP-binding nuclear protein ran-1)
- rpt-3 (putative 26S proteasome regulatory subunit 6B)
- sftb-1 (Splicing factor 3B subunit 1 domain-containing protein)
- stam-1 (Signal transducing adapter molecule 1)
- vab-1 (Ephrin receptor 1)
- vav-1 (Protein vav;Protein vav-1)
- warf-1 (ADP-ribosylation factor 1-like 1)
- Y47G6A.25 (uncharacterized protein)
